# Monocarboxylate Transporter 1 Deficiency

Organism: Rattus norvegicus
Source: Rat Genome Database disease ontology annotations
Evidence codes: ISO sequence orthology

Genes annotated directly (1):
- Slc16a1 (solute carrier family 16 member 1): ISO from OMIM; ISO from ClinVar PMID:25390740

Identifier: DOID:9007395
Synonyms: KETOACIDOSIS DUE TO MONOCARBOXYLATE TRANSPORTER-1 DEFICIENCY; MCT1D
Parent terms: is a inherited metabolic disorder; is a Ketosis
